# methyltransferase activity

Organism: Xenopus laevis
Source: Gene Ontology annotations
Aspect: molecular function
Evidence codes: IEA electronic annotation

Catalysis of the transfer of a methyl group to an acceptor molecule.

Genes annotated directly: enables, IEA (70):
- fbl.L (fibrillarin L homeolog)
- coq5.L (coenzyme Q5, methyltransferase L homeolog)
- samtor.L (S-adenosylmethionine sensor upstream of mTORC1 L homeolog)
- nnmt.L (nicotinamide N-methyltransferase L homeolog)
- hnmt.S (histamine N-methyltransferase S homeolog)
- bcdin3d.L (BCDIN3 domain containing RNA methyltransfease L homeolog)
- hnmt.L (histamine N-methyltransferase L homeolog)
- nsun5.L (NOP2/Sun RNA methyltransferase 5 L homeolog)
- nsun4.S (NOP2/Sun RNA methyltransferase 4 S homeolog)
- nop2.L (NOP2 nucleolar protein L homeolog)
- trmt10a.L (tRNA methyltransferase 10A L homeolog)
- lcmt1.L (leucine carboxyl methyltransferase 1 L homeolog)
- cmtr1.S (cap methyltransferase 1 S homeolog)
- prmt7.L (protein arginine methyltransferase 7 L homeolog)
- samtor.S (S-adenosylmethionine sensor upstream of mTORC1 S homeolog)
- ftsj1.S (FtsJ RNA methyltransferase homolog 1 S homeolog)
- dnmt1.L (DNA methyltransferase 1 L homeolog)
- mettl6.S (methyltransferase 6, tRNA N3-cytidine S homeolog)
- mepce.L (methylphosphate capping enzyme L homeolog)
- nsun6.L (NOP2/Sun RNA methyltransferase 6 L homeolog)
- pnmt.S (phenylethanolamine N-methyltransferase S homeolog)
- rrp8.S (ribosomal RNA processing 8 S homeolog)
- ntmt2.L (N-terminal Xaa-Pro-Lys N-methyltransferase 2 L homeolog)
- eef1akmt1.S (EEF1A lysine methyltransferase 1 S homeolog)
- fbl.S (fibrillarin S homeolog)
- mettl4.S (methyltransferase 4, N6-adenosine S homeolog)
- asmt.S (acetylserotonin O-methyltransferase S homeolog)
- zcchc4.S (zinc finger CCHC-type containing 4 S homeolog)
- asmtl.L (acetylserotonin O-methyltransferase like L homeolog)
- MGC75760.L (uncharacterized protein MGC75760 L homeolog)
- hemk2.L (HemK methyltransferase 2, ETF1 glutamine and histone H4 lysine L homeolog)
- ntmt2.S (N-terminal Xaa-Pro-Lys N-methyltransferase 2 S homeolog)
- trmt13.L (tRNA methyltransferase 13 homolog (S. cerevisiae) L homeolog)
- prmt5.S (protein arginine methyltransferase 5 S homeolog)
- cmtr2.L (cap methyltransferase 2 L homeolog)
- nsun2.S (NOP2/Sun RNA methyltransferase 2 S homeolog)
- dnmt1.S (DNA methyltransferase 1 S homeolog)
- eef1akmt2.S (EEF1A lysine methyltransferase 2 S homeolog)
- mtr.L (5-methyltetrahydrofolate-homocysteine methyltransferase L homeolog)
- tgs1.L (trimethylguanosine synthase 1 L homeolog)
- dph5.S (diphthamide biosynthesis 5 S homeolog)
- mrm3.L (mitochondrial rRNA methyltransferase 3 L homeolog)
- mrm2.S (mitochondrial rRNA methyltransferase 2)
- pnmtl.S (phenylethanolamine N-methyltransferase like S homeolog)
- hemk1.L (HemK methyltransferase family member 1 L homeolog)
- nsun7.L (NOP2/Sun RNA methyltransferase family member 7 L homeolog)
- bhmt.L (betaine--homocysteine S-methyltransferase L homeolog)
- tgs1.S (trimethylguanosine synthase 1 S homeolog)
- ftsj3.L (FtsJ RNA methyltransferase homolog 3 L homeolog)
- mettl17.L (methyltransferase like 17 L homeolog)
- cmtr1.L (cap methyltransferase 1 L homeolog)
- XB5814630.L (provisional ortholog of indolethylamine N-methyltransferase L homeolog)
- mettl16.L (methyltransferase 16, RNA N6-adenosine L homeolog)
- rrp8.L (ribosomal RNA processing 8 L homeolog)
- ntmt1.L (N-terminal Xaa-Pro-Lys N-methyltransferase 1 L homeolog)
- trmt44.L (tRNA methyltransferase 44 homolog L homeolog)
- pnmtl.L (phenylethanolamine N-methyltransferase like L homeolog)
- prmt5.L (protein arginine methyltransferase 5 L homeolog)
- mettl5.L (methyltransferase 5, N6-adenosine L homeolog)
- trdmt1.L (tRNA aspartic acid methyltransferase 1 L homeolog)
- pnmt.L (phenylethanolamine N-methyltransferase L homeolog)
- mettl15.S (methyltransferase 15, mitochondrial 12S rRNA N4-cytidine S homeolog)
- nsun4.L (NOP2/Sun RNA methyltransferase 4 L homeolog)
- nsun7.S (NOP2/Sun RNA methyltransferase family member 7 S homeolog)
- ntmt1.S (N-terminal Xaa-Pro-Lys N-methyltransferase 1 S homeolog)
- mrm3.S (mitochondrial rRNA methyltransferase 3 S homeolog)
- mettl6.L (methyltransferase 6, tRNA N3-cytidine L homeolog)
- inmt.L (indolethylamine N-methyltransferase L homeolog)
- lcmt1.S (leucine carboxyl methyltransferase 1 S homeolog)
- dnmt3a.S (DNA (cytosine-5-)-methyltransferase 3 alpha S homeolog)

Further genes annotated to more specific terms (130):
- alkbh8.S (alkB homolog 8, tRNA methyltransferase S homeolog)
- antkmt.L (adenine nucleotide translocase lysine methyltransferase L homeolog)
- as3mt.2.L (arsenite methyltransferase, gene 2 L homeolog)
- as3mt.L (arsenite methyltransferase, gene 1 L homeolog)
- atpsckmt.S (ATP synthase c subunit lysine N-methyltransferase S homeolog)
- bud23.L (BUD23, rRNA methyltransferase and ribosome maturation factor L homeolog)
- camkmt.L (calmodulin-lysine N-methyltransferase L homeolog)
- carm1.S (coactivator associated arginine methyltransferase 1 S homeolog)
- carm1l.L (coactivator associated arginine methyltransferase 1 like L homeolog)
- carnmt1.S (carnosine N-methyltransferase 1 S homeolog)
- comt.2.S (catechol-O-methyltransferase gene 2 S homeolog)
- comt.S (catechol-O-methyltransferase S homeolog)
- coq3.L (coenzyme Q3 methyltransferase L homeolog)
- cskmt.L (citrate synthase lysine methyltransferase L homeolog)
- dcph1.L (damage control phosphatase 1 L homeolog)
- dimt1.L (DIM1 rRNA methyltransferase and ribosome maturation factor L homeolog)
- dot1l.L (DOT1-like histone H3K79 methyltransferase L homeolog)
- dot1l.S (DOT1-like histone H3K79 methyltransferase S homeolog)
- eef1akmt3.L (EEF1A lysine methyltransferase 3 L homeolog)
- ehmt1.L (euchromatic histone-lysine N-methyltransferase 1 L homeolog)
- ehmt2.L (euchromatic histone-lysine N-methyltransferase 2 L homeolog)
- emg1.L (EMG1 N1-specific pseudouridine methyltransferase L homeolog)
- emg1.S (EMG1 N1-specific pseudouridine methyltransferase S homeolog)
- etfbkmt.S (electron transfer flavoprotein subunit beta lysine methyltransferase S homeolog)
- ezh1.L (enhancer of zeste 1 polycomb repressive complex 2 subunit L homeolog)
- ezh1.S (enhancer of zeste 1 polycomb repressive complex 2 subunit S homeolog)
- ezh2.L (enhancer of zeste 2 polycomb repressive complex 2 subunit L homeolog)
- ezh2.S (enhancer of zeste 2 polycomb repressive complex 2 subunit S homeolog)
- gamt.L (guanidinoacetate N-methyltransferase L homeolog)
- gamt.S (guanidinoacetate N-methyltransferase S homeolog)
- henmt1.L (HEN methyltransferase 1 L homeolog)
- icmt.L (isoprenylcysteine carboxyl methyltransferase L homeolog)
- icmt.S (isoprenylcysteine carboxyl methyltransferase S homeolog)
- kiaa1456l.L (kiaa1456 like L homeolog)
- kmt2a.L (lysine methyltransferase 2A L homeolog)
- kmt2a.S (lysine methyltransferase 2A S homeolog)
- kmt2b.L (lysine methyltransferase 2B L homeolog)
- kmt2c.S (lysine methyltransferase 2C S homeolog)
- kmt2d.L (lysine methyltransferase 2D L homeolog)
- kmt5a.L (lysine methyltransferase 5A L homeolog)
- kmt5a.S (lysine methyltransferase 5A S homeolog)
- kmt5b.L (lysine methyltransferase 5B L homeolog)
- kmt5b.S (lysine methyltransferase 5B S homeolog)
- kmt5c.L (lysine (K)-specific methyltransferase 5C L homeolog)
- kmt5c.S (lysine (K)-specific methyltransferase 5C S homeolog)
- mettl1.L (methyltransferase 1, tRNA methylguanosine L homeolog)
- mettl13.S (methyltransferase 13, eEF1A N-terminus and K55 S homeolog)
- mettl14.L (methyltransferase 14, N6-adenosine-methyltransferase non-catalytic subunit L homeolog)
- mettl18.S (methyltransferase 18, RPL3 N3(tau)-histidine S homeolog)
- mettl22.L (methyltransferase 22, Kin17 lysine L homeolog)
- mettl25b.L (methyltransferase like 25B L homeolog)
- mettl3.L (methyltransferase 3, N6-adenosine-methyltransferase complex catalytic subunit L homeolog)
- mettl9.L (methyltransferase 9, His-X-His N1(pi)-histidine L homeolog)
- mettl9.S (methyltransferase 9, His-X-His N1(pi)-histidine S homeolog)
- MGC147226.S (uncharacterized protein MGC147226 S homeolog)
- ndufaf5.L (NADH:ubiquinone oxidoreductase complex assembly factor 5 L homeolog)
- ndufaf7.S (NADH:ubiquinone oxidoreductase complex assembly factor 7 S homeolog)
- nsd1.L (nuclear receptor binding SET domain protein 1 L homeolog)
- nsd1.S (nuclear receptor binding SET domain protein 1 S homeolog)
- nsd2.L (nuclear receptor binding SET domain protein 2 L homeolog)
- nsd2.S (nuclear receptor binding SET domain protein 2 S homeolog)
- nsd3.L (nuclear receptor binding SET domain protein 3 L homeolog)
- pcif1.L (phosphorylated CTD interacting factor 1 L homeolog)
- pcif1.S (phosphorylated CTD interacting factor 1 S homeolog)
- pcmt1.L (protein-L-isoaspartate (D-aspartate) O-methyltransferase L homeolog)
- pcmtd2.L (protein-L-isoaspartate (D-aspartate) O-methyltransferase domain containing 2 L homeolog)
- pemt.L (phosphatidylethanolamine N-methyltransferase L homeolog)
- pmt.L (phosphoethanolamine methyltransferase L homeolog)
- pmt.S (phosphoethanolamine methyltransferase S homeolog)
- prdm13.L (PR domain containing 13 L homeolog)
- prdm2.L (PR domain containing 2, with ZNF domain L homeolog)
- prdm2.S (PR domain containing 2, with ZNF domain S homeolog)
- prdm6.L (PR domain 6 L homeolog)
- prdm6.S (PR domain 6 S homeolog)
- prmt1.L (protein arginine methyltransferase 1 L homeolog)
- prmt1.S (protein arginine methyltransferase 1 S homeolog)
- prmt2.L (protein arginine methyltransferase 2 L homeolog)
- prmt3.S (protein arginine methyltransferase 3 S homeolog)
- prmt6.S (protein arginine methyltransferase 6 S homeolog)
- prmt8.S (protein arginine methyltransferase 8 S homeolog)
- prmt9.L (protein arginine methyltransferase 9 L homeolog)
- rnmt.L (RNA (guanine-7-) methyltransferase L homeolog)
- setd1a.L (SET domain containing 1A L homeolog)
- setd1a.S (SET domain containing 1A S homeolog)
- setd1b.L (SET domain containing 1B L homeolog)
- setd1b.S (SET domain containing 1B S homeolog)
- setd2.L (SET domain containing 2 L homeolog)
- setd3.L (SET domain containing 3, actin N3(tau)-histidine methyltransferase L homeolog)
- setd3.S (SET domain containing 3, actin N3(tau)-histidine methyltransferase S homeolog)
- setd4.L (SET domain containing 4 L homeolog)
- setd6.L (SET domain containing 6 L homeolog)
- setd7.L (SET domain containing (lysine methyltransferase) 7 L homeolog)
- setdb1.L (SET domain bifurcated 1 L homeolog)
- setdb1.S (SET domain bifurcated 1 S homeolog)
- setdb2.S (SET domain bifurcated 2 S homeolog)
- setmar.L (SET domain and mariner transposase fusion gene L homeolog)
- smyd1.L (SET and MYND domain containing 1 L homeolog)
- smyd2.L (SET and MYND domain containing 2 L homeolog)
- smyd2.S (SET and MYND domain containing 2 S homeolog)
- smyd5.L (SMYD family member 5 L homeolog)
- suv39h1.L (suppressor of variegation 3-9 homolog 1 L homeolog)
- suv39h1.S (suppressor of variegation 3-9 homolog 1 S homeolog)
- suv39h2.L (suppressor of variegation 3-9 homolog 2 L homeolog)
- suv39h2.S (suppressor of variegation 3-9 homolog 2 S homeolog)
- tfb1m.L (transcription factor B1, mitochondrial L homeolog)
- thumpd2.L (THUMP domain containing 2 L homeolog)
- thumpd3.L (THUMP domain containing 3 L homeolog)
- tmt1a.2.L (thiol methyltransferase 1A gene 2 L homeolog)
- tmt1a.3.L (thiol methyltransferase 1A gene 3 L homeolog)
- tmt1a.L (thiol methyltransferase 1A gene 1 L homeolog)
- tpmt.L (thiopurine S-methyltransferase L homeolog)
- trmt1.L (tRNA methyltransferase 1 L homeolog)
- trmt1.S (tRNA methyltransferase 1 S homeolog)
- trmt10b.S (tRNA methyltransferase 10B S homeolog)
- trmt10c.L (tRNA methyltransferase 10C, mitochondrial RNase P subunit L homeolog)
- trmt10c.S (tRNA methyltransferase 10C, mitochondrial RNase P subunit S homeolog)
- trmt1l.S (tRNA methyltransferase 1 like S homeolog)
- trmt2a.L (tRNA methyltransferase 2 homolog A L homeolog)
- trmt2a.S (tRNA methyltransferase 2 homolog A S homeolog)
- trmt5.L (tRNA methyltransferase 5 L homeolog)
- trmt61a.L (tRNA methyltransferase 61A L homeolog)
- trmt61b.L (tRNA methyltransferase 61B L homeolog)
- trmt9b.L (tRNA methyltransferase 9B (putative) L homeolog)
- trmt9b.S (tRNA methyltransferase 9B (putative) S homeolog)
- tyms.L (thymidylate synthetase L homeolog)
- XB5811292.S (uncharacterized XB5811292 S homeolog)
- XB5885669.L (putative methyltransferase DDB_G0268948 L homeolog)
- XB5904899.L (uncharacterized XB5904899 L homeolog)
- XB5913776.L (provisional ortholog of ATP synthase c subunit lysine N-methyltransferase L homeolog)
- XB5997770.L (uncharacterized XB5997770 L homeolog)

Identifier: GO:0008168
Parent terms: is a transferase activity, transferring one-carbon groups
Child terms with annotated genes: C-methyltransferase activity (2); N-methyltransferase activity (91); O-methyltransferase activity (22); S-methyltransferase activity (3); RNA methyltransferase activity (51); protein methyltransferase activity (94); S-adenosylmethionine-dependent methyltransferase activity (163); DNA-methyltransferase activity (4); 5,10-methylenetetrahydrofolate-dependent methyltransferase activity (1)
